microRNA set: lipid homeostasis (GO:0055088)
Species: Mus musculus
Database: miEAA, GO Annotations indirect mature

microRNAs (84):
mmu-miR-155-5p, mmu-miR-804, mmu-miR-1199-5p, mmu-miR-1927, mmu-miR-34a-5p, mmu-miR-511-5p, mmu-miR-3066-5p, mmu-miR-433-3p, mmu-miR-3089-5p, mmu-miR-882, mmu-miR-17-5p, mmu-miR-425-5p, mmu-miR-125b-2-3p, mmu-miR-362-3p, mmu-miR-876-5p, mmu-miR-135b-5p, mmu-miR-9-5p, mmu-miR-453, mmu-miR-466i-3p, mmu-miR-339-5p, mmu-miR-128-3p, mmu-miR-665-3p, mmu-miR-139-5p, mmu-miR-743b-3p, mmu-miR-410-3p,
mmu-miR-344d-3p, mmu-miR-185-5p, mmu-miR-759, mmu-miR-101b-3p, mmu-miR-5135, mmu-miR-24-3p, mmu-miR-3473a, mmu-miR-3473d, mmu-miR-135a-5p, mmu-miR-181a-5p, mmu-miR-144-3p, mmu-miR-223-3p, mmu-miR-709, mmu-miR-101a-3p, mmu-miR-693-3p, mmu-miR-470-5p, mmu-miR-344e-3p, mmu-miR-466p-3p, mmu-miR-15a-5p, mmu-miR-124-3p, mmu-miR-200a-3p, mmu-miR-690, mmu-miR-376c-3p, mmu-miR-1905, mmu-miR-3073a-5p,
mmu-miR-466o-3p, mmu-miR-133a-3p, mmu-miR-741-3p, mmu-miR-10a-5p, mmu-miR-3059-5p, mmu-miR-743a-3p, mmu-miR-329-3p, mmu-miR-298-5p, mmu-miR-541-5p, mmu-miR-129-5p, mmu-miR-466c-3p, mmu-miR-26a-5p, mmu-miR-674-5p, mmu-miR-466l-3p, mmu-miR-141-3p, mmu-miR-1195, mmu-miR-1896, mmu-miR-466m-3p, mmu-miR-686, mmu-miR-34b-5p, mmu-miR-10b-5p, mmu-miR-3082-5p, mmu-miR-7b-5p, mmu-let-7e-5p, mmu-miR-340-5p,
mmu-miR-297a-5p, mmu-miR-149-5p, mmu-miR-466b-3p, mmu-miR-224-5p, mmu-miR-142a-5p, mmu-miR-706, mmu-miR-704, mmu-miR-3065-5p, mmu-miR-324-3p
